Organism: Homo sapiens
Source: miEAA, NPInter mature

microRNAs (13):
hsa-miR-1273c, hsa-miR-1304-5p, hsa-miR-185-3p, hsa-miR-29a-3p, hsa-miR-29b-2-5p, hsa-miR-29c-3p, hsa-miR-3065-3p, hsa-miR-3166, hsa-miR-3184-5p, hsa-miR-423-3p, hsa-miR-4306, hsa-miR-497-3p, hsa-miR-767-3p

microRNA set: UBE2D4
